Compounds and their targets, Probes & Drugs
Organism: Homo sapiens

PD119221: PLAU (biochemical pActivity 5.33); ELANE (biochemical pActivity 5.05); CTRC (biochemical pActivity 5.82)
PD128617: PLAU (biochemical pActivity 5.45); PLAUR (biochemical pActivity 5.45)
PD119274: PLAU (biochemical pActivity 5.7); ST14 (biochemical pActivity 6.72); F2 (biochemical pActivity 6.1)
PD005613: PLAU (biochemical pActivity 5.89)
PD004203: PLAU (biochemical pActivity 6.28)
B-623: PLAU (biochemical pActivity 6.28)
PD179576: PLAU (biochemical pActivity 6.8); PLAT (biochemical pActivity 4.82); PLG (biochemical pActivity 5.5)
PD182115: PLAU (biochemical pActivity 6.85)
PD186896: PLAU (biochemical pActivity 6.89); PLG (biochemical pActivity 5.14); PLAT (biochemical pActivity 4.72)
PD005612: PLAU (biochemical pActivity 7.14)
UK-371804: PLAU (biochemical pActivity 8.0); PLAT (biochemical pActivity 4.4); PLG (biochemical pActivity 4.57)
IPR-803: PLAU (cellular pActivity 4.3)
PD135917: PLAU (covalent; biochemical pActivity 5.08)
PD135923: PLAU (covalent; biochemical pActivity 5.39)
PD135921: PLAU (covalent; biochemical pActivity 5.8)
PD134838: PLAU (covalent; biochemical pActivity 5.8); F10 (covalent)
PD135915: PLAU (covalent; biochemical pActivity 5.96); PLG (biochemical pActivity 4.49)
PD134840: PLAU (covalent; biochemical pActivity 6.59); PLAT (biochemical pActivity 4.8); F10 (covalent; biochemical pActivity 4.7)
PD135919: PLAU (covalent; biochemical pActivity 6.6)
PD134843: PLAU (covalent; biochemical pActivity 6.94); PLG (biochemical pActivity 4.85); F10 (covalent)
PD006085: PLAU (inhibitor)
PD040821: PLAU (inhibitor)
upamostat: PLAU (inhibitor)
PD059494: PLAU (inhibitor; biochemical pActivity 5.0)
upamostat: PLAU (inhibitor; biochemical pActivity 6.39)
BB2-50F: PLAU (inhibitor; biochemical pActivity 6.74); F11 (biochemical pActivity 4.51); KLKB1 (biochemical pActivity 4.95)
UK-356202: PLAU (inhibitor; biochemical pActivity 7.4)
PD193173: PLAU (inhibitor; covalent)
PD193204: PLAU (inhibitor; covalent)
PD193654: PLAU (inhibitor; covalent)
PD233627: PLAUR (biochemical pActivity 4.44)
IPR-456: PLAUR (biochemical pActivity 5.0)
IPR456: PLAUR (biochemical pActivity 5.76)
WAY-321566: PLAUR (cellular pActivity 3.95)
?Cardol monoene: PLCG1 (biochemical pActivity 4.52); POL (biochemical pActivity 5.58)
compound 5 [PMID: 10869194]: PLCG1 (biochemical pActivity 5.02)
Cardanol monoene: PLCG1 (biochemical pActivity 5.18)
VINAXANTHONE: PLCG1 (biochemical pActivity 5.27); FABI (biochemical pActivity 6.05)
CCT129957: PLCG2 (inhibitor; biochemical pActivity 5.52; cellular pActivity 6.0)
US9453017, 1: PLD1 (biochemical pActivity 5.13; cellular pActivity 5.82); PLD2 (biochemical pActivity 7.0; cellular pActivity 7.7)
